Organism: Rattus norvegicus
Source: Gene Ontology annotations
Aspect: biological process
Evidence codes: IEA electronic annotation; ISO sequence orthology

Genes annotated directly (3):
- Cyp46a1 (cytochrome P450, family 46, subfamily a, polypeptide 1): acts upstream of negative effect, ISO
- Rftn1 (raftlin lipid raft linker 1): involved in, ISO
- Zdhhc2 (zDHHC palmitoyltransferase 2): involved in, IEA; ISO

Further genes annotated to more specific terms (10):
- Myadm (myeloid-associated differentiation marker)
- Cav1 (caveolin 1)
- Cd24 (CD24 molecule)
- Flot2 (flotillin 2)
- Tsc2 (TSC complex subunit 2)
- Negr1 (neuronal growth regulator 1)
- Reep2 (receptor accessory protein 2)
- L1cam (L1 cell adhesion molecule)
- Umod (uromodulin)
- Clip1 (CAP-GLY domain containing linker protein 1)

GO term: protein localization to membrane raft
A process in which a protein is transported to, or maintained in, a location within a membrane raft.
Identifier: GO:1903044
Synonyms: protein localisation in membrane raft; protein localisation to membrane raft; protein localization in membrane raft
Parent terms: is a protein localization to membrane
Child terms with annotated genes: protein transport into membrane raft (6); protein localization to plasma membrane raft (8)
